DNA-directed RNA polymerase complex (GO:0000428)
Caenorhabditis elegans, WormEnrichr library GO Cellular Component GeneRIF Predicted zscore

Set type: genes predicted for the term from their co-expression with genes already linked to it

Genes (200):
adr-1, ama-1, ani-1, apc-1, apc-17, apr-1, aspm-1, athp-1, athp-2, atl-1, atm-1, attf-2, attf-3, bath-2, bltp-2, bmk-1, btf-1, C16A11.4, C50F2.2, capg-1, ccar-1, cdc-5L, cec-5, cec-6, cid-1,
citk-1, citk-2, cku-70, cmtr-1, coh-3, coh-4, cpsf-1, ctf-18, cyk-4, ddx-17, ddx-19, dna-2, dog-1, drh-3, dsh-2, duo-3, ecps-1, efl-1, eftu-2, ego-1, emb-4, emb-5, evl-14, F54B3.1, fcd-2,
gcn-2, gei-6, gip-1, glel-1, glh-3, gon-4, gsox-1, hcf-1, hcp-1, hcp-2, hcp-4, hcp-6, heri-1, him-1, him-17, hira-1, hrpf-2, hrpk-2, hsr-9, htp-3, icp-1, ints-7, isw-1, kle-2, klp-19,
lem-4, let-363, lex-1, lin-13, lin-35, lin-38, lin-49, lin-5, magu-1, mat-3, mcd-1, mcm-10, mcm-3, mcm-4, mcm-6, mcm-7, mel-28, mes-3, mes-4, met-2, mog-1, morc-1, mre-11, msh-2, msh-6,
mtr-4, mus-101, mut-7, ndc-80, nefr-1, nfi-1, nmy-2, nop-1, npp-10, npp-14, npp-15, npp-21, npp-3, npp-6, npp-8, orc-4, parg-1, pcmd-1, pfs-2, phf-10, pig-1, pik-1, plk-1, pola-1, pold-1,
pole-1, polq-1, ppm-1.D, ppm-1.G, prp-8, R11D1.1, rad-50, rad-54.L2, rgr-1, rha-1, rif-1.1, rig-4, rod-1, rpb-2, rrf-3, sas-1, sas-7, scc-1, scc-2, scc-3, sdc-1, sep-1, set-2, set-21, set-24,
set-5, sftb-1, sin-3, skp-1, smc-3, smc-4, smc-5, smc-6, smg-3, smgl-2, smrd-1, snpc-4, snrp-200, sop-3, spd-5, spdl-1, spr-5, spt-16, spt-5, srgp-1, swsn-2.2, syf-1, syf-3, T16G12.6, T24B8.7,
T26A5.2, tam-1, teg-4, tim-1, toe-1, top-2, tra-2, trr-1, ubq-1, ubr-4, ubr-5, ulp-2, unc-40, xpo-1, Y105E8A.21, Y110A7A.9, Y119C1A.1, Y48G1C.8, Y53F4B.9, Y71H2B.5, Y77E11A.7, ythc-2, zen-4, zyg-12, zyg-9
